Organism: Homo sapiens
Source: miEAA, miRWalk GO mature

microRNAs (22):
hsa-miR-324-5p, hsa-miR-335-5p, hsa-miR-628-3p, hsa-miR-7-5p, hsa-let-7e, hsa-miR-122-5p, hsa-miR-652-3p, hsa-miR-130b-3p, hsa-let-7e-5p, hsa-miR-26a-5p, hsa-miR-148a-3p, hsa-miR-193b-3p, hsa-miR-34a-5p, hsa-miR-149-5p, hsa-miR-92a-3p, hsa-miR-331-3p, hsa-miR-615-3p, hsa-miR-183-5p, hsa-miR-24-3p, hsa-miR-940, hsa-miR-221-3p, hsa-miR-106b-3p

microRNA set: GO0021587 cerebellum morphogenesis
